positive regulation of coagulation
Macaca mulatta, Gene Ontology annotations

Any process that activates or increases the frequency, rate or extent of coagulation.

Identifier: GO:0050820
Synonyms: positive regulation of clotting; up regulation of coagulation; up-regulation of coagulation; upregulation of coagulation
Parent terms: is a regulation of coagulation; is a positive regulation of multicellular organismal process
Regulates: positively regulates coagulation
Child terms with annotated genes: positive regulation of blood coagulation (16)
Aspect: biological process
Evidence codes: IBA biological aspect of ancestor; IEA electronic annotation

Genes annotated directly (4):
- ANGPT1 (angiopoietin 1): involved in, IEA
- ANGPT2 (angiopoietin 2): involved in, IEA
- SERPINE1 (serpin family E member 1): involved in, IBA
- SERPINF2 (serpin family F member 2): involved in, IBA

Further genes annotated to more specific terms (14):
F2 HRG APOH THBS1 F2R F12 EMILIN2 ANO6 F3 ST3GAL4 ENPP4 CD36 HPSE NFE2L2
